# tRNA 3'-end processing

Organism: Homo sapiens
Source: Gene Ontology annotations
Aspect: biological process
Evidence codes: IBA biological aspect of ancestor; IDA direct assay; IGI genetic interaction; TAS traceable author statement

The process in which the 3' end of a pre-tRNA molecule is converted to that of a mature tRNA.

Genes annotated directly (7):
- TRNT1 (tRNA nucleotidyl transferase 1): involved in, TAS
- SSB (small RNA binding exonuclease protection factor La): involved in, IGI with UniProtKB:P87058 PMID:10983981
- ELAC2 (elaC ribonuclease Z 2): involved in, IDA PMID:39516281; TAS
- HSD17B10 (hydroxysteroid 17-beta dehydrogenase 10): involved in, IDA PMID:39516281
- PTCD1 (pentatricopeptide repeat domain 1): involved in, IDA PMID:21857155; IBA
- ELAC1 (elaC ribonuclease Z 1): involved in, IDA PMID:32075755
- TRMT10C (tRNA methyltransferase 10C, mitochondrial RNase P subunit): involved in, IDA PMID:39516281

Complexes and other annotated entities (1):
- Mitochondrial RNase Z complex: involved in, IDA PMID:39516281

Identifier: GO:0042780
Synonyms: tRNA 3' processing
Parent terms: is a tRNA processing; is a RNA 3'-end processing
Child terms with annotated genes: tRNA 3'-terminal CCA addition (3); mitochondrial tRNA 3'-end processing (4)
